Organism: Danio rerio
Source: FishEnrichr library Phenotype GeneRIF Predicted zscore
Set type: genes predicted for the term from their co-expression with genes already linked to it

Genes (109):
actl6a ajuba akap12b alcamb amotl2a apela arf1 arf5 asb11 atp2b1a bms1 brd2a ccnd1 cdc25b cdc6 cdk2 cdkn1ca cdt1 cdx4 cfdp1 chd7 crabp2b ctcf cxcr4a cyp26a1
ddx27 ddx39ab dkc1 dld dpy30 dvl2 elavl1a esco2 etv4 etv5b eve1 ezh2 fbl foxa3 foxd3 foxi1 fzd7a fzd7b gar1 gbx1 gdf3 gpc4 gsc gspt1l hcfc1a
hdac1 her1 her5 her7 hes6 hspb1 id1 kri1 lfng lft1 mapk14a metap2b mych ncaph nipblb nog1 noto nucleolin pbx4 pcdh18b pnn pou5f3 prim1 psenen rac1a
racgap1 rarab rbmx ror2 ruvbl1 ruvbl2 ryk sae1 sall4 selenoh sfrp1a slc43a1a smarca4a smo snai1a snu13b snw1 sox11a sox11b sox3 ssrp1a stm tbx16 tbxta tdgf1
tfap2a tp53 ttk vangl2 vgll4l vox wnt11 wnt5b ybx1

Gene set: BMP signaling pathway
